Organism: Homo sapiens
Source: DisGeNET, curated associations
Class: Disease or Syndrome

Associated genes (7):
- TOR1A (torsin family 1 member A): score 0.50; CTD; 1 papers
- THAP1 (THAP domain containing 1): score 0.50; CTD; 1 papers
- GLRA1 (glycine receptor alpha 1): score 0.30; CTD; 1 papers
- GNAL (G protein subunit alpha L): score 0.30; CTD; 1 papers
- ALDH5A1 (aldehyde dehydrogenase 5 family member A1): score 0.30; CTD; 1 papers
- PRKRA (protein activator of interferon induced protein kinase EIF2AK2): score 0.30; CTD; 1 papers
- KMT2B (lysine methyltransferase 2B): score 0.30; CTD; 0 papers

Disease: Idiopathic familial dystonia
UMLS: C0393598
